Organism: Mus musculus
Source: MSigDB 2026.2.Mm, GO biological process

Members (12):
- C1qbp (complement component 1, q subcomponent binding protein)
- Calr (calreticulin)
- Ccl21a (C-C motif chemokine ligand 21 (serine))
- Ccl21b (C-C motif chemokine ligand 21B (leucine))
- Ccr6 (C-C motif chemokine receptor 6)
- Ccr7 (C-C motif chemokine receptor 7)
- Gas6 (growth arrest specific 6)
- Il12a (interleukin 12a)
- Slamf1 (signaling lymphocytic activation molecule family member 1)
- Slamf8 (SLAM family member 8)
- Spi1 (Spi-1 proto-oncogene)
- Tnfsf18 (tumor necrosis factor (ligand) superfamily, member 18)

Gene list: GOBP_REGULATION_OF_DENDRITIC_CELL_CHEMOTAXIS
regulation of dendritic cell chemotaxis
Exact source: GO:2000508
